Set: Sister Chromatid Cohesion
Species: Homo sapiens
Database: Enrichr library Elsevier Pathway Collection
Set type: genes taking part in a curated pathway
Resource: http://www.transgene.ru/disease-pathways/

Genes (18):
PTTG1, SGO1, MAD2L1, KIF2C, WAPL, AURKA, PDS5A, AURKB, CDC20, ESCO2, BUB1, PDS5B, PLK1, MAU2, ESCO1, ESPL1, NIPBL, PCNA
